GO term: UTP metabolic process
Species: Gallus gallus
Database: Gene Ontology annotations
Description: The chemical reactions and pathways involving UTP, uridine (5'-)triphosphate.
Identifier: GO:0046051
Synonyms: UTP metabolism
Parent terms: is a nucleoside triphosphate metabolic process; is a pyrimidine ribonucleoside triphosphate metabolic process; is a pyrimidine ribonucleotide metabolic process
Child terms with annotated genes: UTP biosynthetic process (7); UTP catabolic process (1)
Aspect: biological process
Evidence codes: IEA electronic annotation

Genes annotated directly (1):
- AK3 (adenylate kinase 3): involved in, IEA

Further genes annotated to more specific terms (8):
ENTPD7, NME1, NME2, NME3, NME5, NME6, NME7, NME8
